Organism: Homo sapiens
Source: Harmonizome dataset GeneRIF Biological Term Annotations
Set type: biological term
Association: gene-biological term associations from literature-supported statements describing functions of genes
Measurement: association by literature curation

Genes (59):
- ACP3 (acid phosphatase 3)
- ANO1 (anoctamin 1)
- ARF6 (ARF GTPase 6)
- ARID1A (AT-rich interaction domain 1A)
- ATF2 (activating transcription factor 2)
- BSG (basigin (Ok blood group))
- CA9 (carbonic anhydrase 9)
- CCND1 (cyclin D1)
- CDH8 (cadherin 8)
- CEP290 (centrosomal protein 290)
- CXCL8 (C-X-C motif chemokine ligand 8)
- CXCR2 (C-X-C motif chemokine receptor 2)
- DIABLO (diablo IAP-binding mitochondrial protein)
- DSG3 (desmoglein 3)
- EDN1 (endothelin 1)
- FLT1 (fms related receptor tyrosine kinase 1)
- FOSL2 (FOS like 2, AP-1 transcription factor subunit)
- FOXL2 (forkhead box L2)
- GSTP1 (glutathione S-transferase pi 1)
- HRAS (HRas proto-oncogene, GTPase)
- IFT140 (intraflagellar transport 140)
- IHH (Indian hedgehog signaling molecule)
- IL1B (interleukin 1 beta)
- IL6 (interleukin 6)
- KRAS (KRas proto-oncogene, GTPase)
- MKI67 (marker of proliferation Ki-67)
- MME (membrane metalloendopeptidase)
- MMP14 (matrix metallopeptidase 14)
- MMP9 (matrix metallopeptidase 9)
- MTOR (mechanistic target of rapamycin kinase)
- MUC16 (mucin 16, cell surface associated)
- MUC5AC (mucin 5AC, oligomeric mucus/gel-forming)
- MUC5B (mucin 5B, oligomeric mucus/gel-forming)
- MX1 (MX dynamin like GTPase 1)
- MYH10 (myosin heavy chain 10)
- MYO5B (myosin VB)
- NFKB1 (nuclear factor kappa B subunit 1)
- PKD1 (polycystin 1, transient receptor potential channel interacting)
- PKD2 (polycystin 2, transient receptor potential cation channel)
- PKHD1 (PKHD1 ciliary IPT domain containing fibrocystin/polyductin)
- PNLIP (pancreatic lipase)
- POSTN (periostin)
- PRKCSH (PRKCSH beta subunit of glucosidase II)
- PTCH1 (patched 1)
- PTGER2 (prostaglandin E receptor 2)
- PTGS2 (prostaglandin-endoperoxide synthase 2)
- PTH (parathyroid hormone)
- RB1 (RB transcriptional corepressor 1)
- SEC63 (SEC63 protein translocation regulator)
- SLC12A2 (solute carrier family 12 member 2)
- SPINK1 (serine peptidase inhibitor Kazal type 1)
- SRC (SRC proto-oncogene, non-receptor tyrosine kinase)
- TBX2 (T-box transcription factor 2)
- TBX4 (T-box transcription factor 4)
- TNF (tumor necrosis factor)
- USP6 (ubiquitin specific peptidase 6)
- VEGFA (vascular endothelial growth factor A)
- VHL (von Hippel-Lindau tumor suppressor)
- WNT1 (Wnt family member 1)

Set: cyst
A body resembling a cyst: as a 1: capsule formed about a minute organism going into a resting or spore stage; also: this capsule with its contents. 2: a resistant cover about a parasite produced by the parasite or the host. (BRENDA Tissue and Enzyme Source Ontology, BTO_0000320)
